Passive Tremor
Homo sapiens, DisGeNET, all sources

UMLS: C0234377
Class: Sign or Symptom

Score 0.3 or more (9):
ACHE, ADORA2A, ADRB2, ATP7A, CHRM4, CYP2D6, HTR1A, SCN8A, TRH
